hypospadias
Homo sapiens, Rat Genome Database disease ontology annotations

A physical disorder characterized by an abnormally placed urethral opening on the underside of the penis or on the perineum.

Identifier: DOID:10892
Synonyms: familial hypospadias; hypospadia
Parent terms: is a physical disorder; is a penile disease; is a Urogenital Abnormalities
Child terms with annotated genes: Opitz GBBB syndrome (1); Guttmacher syndrome (2); scalp-ear-nipple syndrome (1); Hypospadias 1, X-Linked (2); Pseudovaginal Perineoscrotal Hypospadias (4); Hypospadias 2, X-Linked (1); Hypospadias, Hypertelorism, Upper Lid Coloboma, and Mixed-Type Hearing Loss (1)
Evidence codes: EXP inferred from experiment; IAGP association of genotype and phenotype; IEP expression pattern; ISO sequence orthology

Genes annotated directly (72):
- ACOX1 (acyl-CoA oxidase 1): IAGP from ClinVar PMID:25741868
- AKR1C2 (aldo-keto reductase family 1 member C2): IAGP from ClinVar PMID:25741868
- ANKRD11 (ankyrin repeat domain 11): IAGP from ClinVar PMID:25741868
- AR (androgen receptor): IAGP PMID:15472213; IEP PMID:23386417
- ARCN1 (archain 1 coat protein complex I subunit delta): IAGP from ClinVar PMID:25741868
- ATF3 (activating transcription factor 3): EXP from CTD PMID:18001166
- ATRX (ATRX chromatin remodeler): IAGP from ClinVar PMID:10995512
- CAMTA1 (calmodulin binding transcription activator 1): IAGP from ClinVar PMID:25741868
- CBS (cystathionine beta-synthase): IAGP from ClinVar PMID:25741868
- CC2D2A (coiled-coil and C2 domain containing 2A): IAGP from ClinVar PMID:19574260
- COMMD8 (COMM domain containing 8): IAGP from ClinVar PMID:25741868
- CYP1A1 (cytochrome P450 family 1 subfamily A member 1): IAGP PMID:15579657
- DDX46 (DEAD-box helicase 46): IAGP from ClinVar PMID:25741868
- DGKK (diacylglycerol kinase kappa): EXP from CTD PMID:21113153
- DNMT3A (DNA methyltransferase 3 alpha): IAGP from ClinVar PMID:25741868
- DYRK1A (dual specificity tyrosine phosphorylation regulated kinase 1A): IAGP from ClinVar PMID:25944381
- EP300 (EP300 lysine acetyltransferase): IAGP from ClinVar PMID:25741868
- ESR2 (estrogen receptor 2): susceptibility, IAGP PMID:17579196
- ETS1 (ETS proto-oncogene 1, transcription factor): IAGP from ClinVar PMID:25741868
- FGF10 (fibroblast growth factor 10): ISO PMID:19464577
- FGF8 (fibroblast growth factor 8): ISO PMID:19464577
- FGFR2 (fibroblast growth factor receptor 2): ISO PMID:19464577
- FIG4 (FIG4 phosphoinositide 5-phosphatase): IAGP from ClinVar PMID:25741868
- FOS (Fos proto-oncogene, AP-1 transcription factor subunit): IEP PMID:33618583
- FSCN3 (fascin actin-bundling protein 3): IAGP from ClinVar PMID:25741868
- GLI3 (GLI family zinc finger 3): ISO PMID:27079746
- GSTM1 (glutathione S-transferase mu 1): IAGP PMID:21300689
- GSTT1 (glutathione S-transferase theta 1): IAGP PMID:21300689
- HHIP (hedgehog interacting protein): EXP from CTD PMID:31568847
- HOXA13 (homeobox A13): ISO PMID:27079746
- HOXD13 (homeobox D13): IAGP from ClinVar PMID:22233338; ISO PMID:27079746
- HSD3B2 (hydroxy-delta-5-steroid dehydrogenase, 3 beta- and steroid delta-isomerase 2): EXP from CTD PMID:14764821; IAGP PMID:14764821
- HUWE1 (HECT, UBA and WWE domain containing E3 ubiquitin protein ligase 1): IAGP from ClinVar PMID:25741868
- KAT6B (lysine acetyltransferase 6B): IAGP from ClinVar PMID:25741868
- KDM3B (lysine demethylase 3B): IAGP from ClinVar PMID:25741868
- KIF1A (kinesin family member 1A): IAGP from ClinVar PMID:25741868
- KMT2A (lysine methyltransferase 2A): IAGP from ClinVar PMID:25741868
- MAMLD1 (mastermind like domain containing 1): EXP from CTD PMID:21559465
- MID1 (midline 1): IAGP from ClinVar PMID:25741868
- MIR200C (microRNA 200c): ISO PMID:27794206
- MIR494 (microRNA 494): ISO PMID:32413360
- MT-TL1 (mitochondrially encoded tRNA leucine 1 (UUA/G)): IAGP from ClinVar PMID:10799437
- NEDD4L (NEDD4 like E3 ubiquitin protein ligase): ISO PMID:32413360
- NF1 (neurofibromin 1): IAGP from ClinVar PMID:10677298
- NONO (non-POU domain containing octamer binding): IAGP from ClinVar PMID:25741868
- NOTCH2 (notch receptor 2): IAGP from ClinVar PMID:21378985
- NR5A1 (nuclear receptor subfamily 5 group A member 1): IAGP from ClinVar PMID:25741868
- OGT (O-linked N-acetylglucosamine (GlcNAc) transferase): IAGP from ClinVar PMID:25741868
- PACS1 (phosphofurin acidic cluster sorting protein 1): IAGP from ClinVar PMID:25741868
- PHF6 (PHD finger protein 6): IAGP from ClinVar PMID:12415272
- PIK3CA (phosphatidylinositol-4,5-bisphosphate 3-kinase catalytic subunit alpha): IAGP from ClinVar PMID:16822308
- PPBP (pro-platelet basic protein): ISO PMID:37059017
- PRR12 (proline rich 12): IAGP from ClinVar PMID:25741868
- QARS1 (glutaminyl-tRNA synthetase 1): IAGP from ClinVar PMID:25741868
- RLIM (ring finger protein, LIM domain interacting): IAGP from ClinVar PMID:25741868
- SBDS (SBDS ribosome maturation factor): IAGP from ClinVar PMID:12496757
- SDHA (succinate dehydrogenase complex flavoprotein subunit A): IAGP from ClinVar PMID:20484225
- SETBP1 (SET binding protein 1): IAGP from ClinVar PMID:25741868
- SLC27A4 (solute carrier family 27 member 4): IAGP from ClinVar PMID:14985385
- SMAD3 (SMAD family member 3): ISO PMID:27794206
- SND1 (staphylococcal nuclease and tudor domain containing 1): IAGP from ClinVar PMID:25741868
- SRD5A2 (steroid 5 alpha-reductase 2): IAGP from ClinVar PMID:25741868 | susceptibility, IAGP PMID:10514539
- SYVN1 (synoviolin 1): IAGP from ClinVar PMID:25741868
- TCF20 (transcription factor 20): IAGP from ClinVar PMID:25741868
- TRRAP (transformation/transcription domain associated protein): IAGP from ClinVar PMID:25741868
- USP9X (ubiquitin specific peptidase 9 X-linked): IAGP from ClinVar PMID:25741868
- VARS2 (valyl-tRNA synthetase 2, mitochondrial): IAGP from ClinVar PMID:25741868
- WDR45 (WD repeat domain 45): IAGP from ClinVar PMID:28492532
- WNT11 (Wnt family member 11): IAGP from ClinVar PMID:25741868
- WNT8A (Wnt family member 8A): IAGP from ClinVar PMID:25741868
- ZEB1 (zinc finger E-box binding homeobox 1): ISO PMID:27794206
- ZFX (zinc finger protein X-linked): IAGP from ClinVar PMID:25741868

Genes annotated directly: IAGP from ClinVar (6):
- BAZ2B (bromodomain adjacent to zinc finger domain 2B)
- CUL4B (cullin 4B)
- MTOR (mechanistic target of rapamycin kinase)
- PUF60 (poly(U) binding splicing factor 60)
- RPH3A (rabphilin 3A)
- USP7 (ubiquitin specific peptidase 7)

Shown not to apply (1):
- CYP1A1 : no association, IAGP PMID:21300689

Further genes annotated to more specific terms (6):
ADA2, CDH11, CHD7, KCTD1, LOC107126288, SOX9
